# telomere maintenance via telomerase

Organism: Drosophila melanogaster
Source: Gene Ontology annotations
Aspect: biological process
Evidence codes: IBA biological aspect of ancestor

The maintenance of proper telomeric length by the addition of telomeric repeats by telomerase.

Genes annotated directly (3):
- rad50 (rad50): involved in, IBA
- RPA1 (Replication protein A1): involved in, IBA
- Gar1 (Gar1 ribonucleoprotein): involved in, IBA

Identifier: GO:0007004
Synonyms: telomerase-dependent telomere maintenance
Parent terms: is a RNA-templated DNA biosynthetic process; is a telomere maintenance via telomere lengthening
